GARIN4 (Homo sapiens): relations recorded in MSigDB transcription factor motif sets

GARIN4 has its expression controlled by LEF1; PAX4; SREBF1.